Compounds and their targets, DGIdb
Organism: Homo sapiens

ELENESTINIB: KIT (inhibitor; GuideToPharmacology); PDGFRA (inhibitor; GuideToPharmacology)
BEZUCLASTINIB: KIT (inhibitor; GuideToPharmacology, JAX-CKB, TTD)
NGM313: KLB (TTD); FGFR1 (TTD)
APTO-253: KLF4 (TTD); MTF1 (TdgClinicalTrial)
EXAMPLE 131 [WO2009133348]: KLK1 (inhibitor; GuideToPharmacology)
PEPTIDE KLK2B(C1): KLK2 (inhibitor; GuideToPharmacology)
HK2P01 DERIVATIVE KLK2 INHIBITOR: KLK2 (inhibitor; GuideToPharmacology)
RHENIUM RE 186 ETIDRONATE: KLK3 (NCI)
CHRYSANTHEMUM MORIFOLIUM/GANODERMA LUCIDUM/GLYCYRRHIZA GLABRA/ISATIS INDIGOTICA/PANAX PSEUDOGINSENG/RABDOSIA RUBESCENS/SCUTELLARIA BAICALENSIS/SERONA REPENS SUPPLEMENT: KLK3 (NCI)
IMMUNOCONJUGATE: KLK3 (NCI)
MOTEXAFIN LUTETIUM: KLK3 (TTD)
RILIMOGENE GALVACIREPVEC: KLK3 (TTD)
ProstaVac: KLK3 (TTD)
LISTERIA MONOCYTOGENES-LLO-PSA VACCINE ADXS31-142: KLK3 (TTD)
MVA-BN Breast: KLK3 (TTD)
TOPSALYSIN: KLK3 (TTD, TdgClinicalTrial)
COMPOUND 20 [PMID: 23692593]: KLK3 (inhibitor; GuideToPharmacology)
Benzoxazinone derivative 2: KLK4 (TTD)
COMPOUND 33 [PMID: 19908842]: KLK4 (inhibitor; GuideToPharmacology)
COMPOUND 5 {PMID: 24900446]: KLK6 (inhibitor; GuideToPharmacology)
DKFZ‐251: KLK6 (inhibitor; GuideToPharmacology)
COMPOUND 32 [PMID: 31675166]: KLK6 (inhibitor; GuideToPharmacology); KLK8 (inhibitor; GuideToPharmacology); KLK4 (inhibitor; GuideToPharmacology)
CASTANIN: KLK7 (DTC)
KVD001: KLKB1 (TTD)
LANADELUMAB-FLYO: KLKB1 (antibody, inhibitor; ChEMBL, GuideToPharmacology, TTD)
BEROTRALSTAT HYDROCHLORIDE: KLKB1 (inhibitor; ChEMBL)
AVORALSTAT: KLKB1 (inhibitor; ChEMBL, GuideToPharmacology, TdgClinicalTrial); KLK2 (TTD); KNG1 (TTD)
ECALLANTIDE: KLKB1 (inhibitor; ChEMBL, PharmGKB, TTD); KLK1 (TEND, TdgClinicalTrial)
BEROTRALSTAT: KLKB1 (inhibitor; GuideToPharmacology)
SEBETRALSTAT: KLKB1 (inhibitor; GuideToPharmacology)
COMPOUND 11 [PMID: 16413183]: KLKB1 (inhibitor; GuideToPharmacology); F7 (inhibitor; GuideToPharmacology)
MONALIZUMAB: KLRC1 (antibody, inhibitor; ChEMBL, GuideToPharmacology, TTD)
AUTOLOGOUS NKG2D CAR-CD3ZETA-DAP10-EXPRESSING T-LYMPHOCYTES CYAD-01: KLRK1 (TTD)
TESNATILIMAB: KLRK1 (TTD)
NKR-2 cells: KLRK1 (TTD)
CM-CS1 T-cell: KLRK1 (TTD)
NKR-2 CAR-T Cells: KLRK1 (TTD)
Isoxazoles and isoxazoline derivative 5: KMO (TTD)
Pyrimidine benzenesulfonamide derivative 3: KMO (TTD)
Aryl pyrimidine derivative 4: KMO (TTD)
